Gene list: PMC4450512-elife07186s003.xlsx-1hr-PDGF PD Down
Species: Homo sapiens
Database: Enrichr library Rummagene signatures
Study: PMC4450512
Set type: gene sets mined from supplementary tables of open-access papers
Resource: https://rummagene.com/

Labelled down (27):
ARL4C BHLHE40 CCN2 DUSP4 DUSP5 DUSP6 EGR2 EGR3 EGR4 EPHA2 HES1 IER2 IER5L KLHDC8A LIF MAFF NAB2 PHLDA1 PLK3 PLOD3 RGS16 SLC25A25 SMAD7 SPRY2 SPRY4
TNFSF18 ZFP36L2
